GO term: transferase complex
Species: Escherichia coli K-12
Database: Gene Ontology annotations
Description: A protein complex capable of catalyzing the transfer of a group, e.g. a methyl group, glycosyl group, acyl group, phosphorus-containing, or other groups, from one compound (generally regarded as the donor) to another compound (generally regarded as the acceptor).
Identifier: GO:1990234
Parent terms: is a catalytic complex
Child terms with annotated genes: EKC/KEOPS complex (3); acetolactate synthase complex (6); glycine cleavage complex (4); acetate CoA-transferase complex (2); cysteine synthase complex (2); aspartate carbamoyltransferase complex (2); riboflavin synthase complex (1); imidazoleglycerol-phosphate synthase complex (2); methyltransferase complex (1); fatty acid beta-oxidation multienzyme complex (4); oxoglutarate dehydrogenase complex (3); transferase complex, transferring phosphorus-containing groups (39); acetyltransferase complex (4); sulfurtransferase complex (18); iron-sulfur cluster transfer complex (4)
Aspect: cellular component
Evidence codes: IBA biological aspect of ancestor; IPI physical interaction

Genes annotated directly (3):
- dhaK (dihydroxyacetone kinase subunit K): part of, IPI PMID:11350937
- dhaM (dihydroxyacetone kinase subunit M): part of, IPI PMID:11350937; IBA
- dhaL (dihydroxyacetone kinase subunit L): part of, IPI PMID:11350937

Further genes annotated to more specific terms (90):
accA accD aceE aceF csdA csdE cysD cysE cysK cysN dcuS dnaE dnaN dnaQ DnaX-gamma fadA fadB fadI fadJ fliA gcl gcvH gcvP gcvT glgC
hisF hisH holA holB holC holD holE hscA hscB ilvB ilvH ilvI ilvM ilvN iscA iscS iscU lpd mnmA mnmE mnmG moaD moaE moeB nadR
pfkA phnG phnH phnI phnJ phnK phnL ppk prs pykA pykF pyrB pyrI recA ribE rpoA rpoB rpoC rpoD rpoE rpoZ speG sucA sucB sufA
sufE thiF thiI thiS trmB tsaB tsaD tsaE tusA tusB tusC tusD tusE umuC umuD
